Set: sh3gl1
Organism: Homo sapiens
Source: Harmonizome dataset GeneRIF Biological Term Annotations
Set type: biological term
Association: gene-biological term associations from literature-supported statements describing functions of genes
Measurement: association by literature curation
SH3-domain GRB2-like 1. This gene encodes a member of the endophilin family of Src homology 3 domain-containing proteins. The encoded protein is involved in endocytosis and may also play a role in the cell cycle. Overexpression of this gene may play a role in leukemogenesis, and the encoded protein has been implicated in acute myeloid leukemia as a fusion partner of the myeloid-lymphoid leukemia protein. Pseudogenes of this gene are located on the long arm of chromosomes 11 and 17. Alternatively spliced transcript variants encoding multiple isoforms have been observed for this gene. [provided by RefSeq, Jan 2011] (NCBI Entrez Gene Database, 6455)

Genes (3):
- MIR218-1 (microRNA 218-1)
- MIR218-2 (microRNA 218-2)
- SH3GL1 (SH3 domain containing GRB2 like 1, endophilin A2)
